# BCL3 (BCL3 transcription coactivator) (part 4 of 4)

Organism: Homo sapiens
Source: TFLink, small- and large-scale evidence

Targets, continued:
CAPN14 GPR183 APOLD1 GCLM NABP2 STAU1 DSCC1 IQCE ARHGAP22 PDCD6 GAS1
